anterior macula
Danio rerio, ZFIN single-gene phenotypes, by affected structure or process

Macula that is located in the developing anterior inner ear, and gives rise to the macula utricle. (See Anatomical Atlas entry for sensory patches of the ear by T. Whitfield.)

Identifier: ZFA:0000168
Synonyms: am; anterior sensory patch
Parent terms: is a macula; part of macula communis
Child terms with annotated genes: hair cell anterior macula (24)
Aspect: zebrafish anatomy

Genes whose perturbation gives this phenotype (23):
- cog4 (component of oligomeric golgi complex 4): (Golgi apparatus structure) cog4<b1312/b1312> ZDB-PUB-190515-5
- pgk1 (phosphoglycerate kinase 1): (decreased amount) pgk1<x40/x40> ZDB-PUB-200428-2
- smo (smoothened, frizzled class receptor): (increased size) smo<b641/b641> (AB) ZDB-PUB-030304-16
- shox2 (shox homeobox 2): (has fewer parts of type hair cell anterior macula) shox2<nj3/nj3> ZDB-PUB-230104-4
- ush2a (Usher syndrome 2A (autosomal recessive, mild)): (stereocilium bundle decreased amount) ush2a<zf3378/zf3378> (AB) ZDB-PUB-200131-7; (stereocilium bundle decreased width) ush2a<zf3378/zf3378> (AB) ZDB-PUB-200131-7
- ift74 (intraflagellar transport 74): (cilium decreased length) TU + MO2-ift74 ZDB-PUB-210204-5; (cilium decreased amount) TU + MO2-ift74 ZDB-PUB-210204-5; (cilium decreased distribution) TU + MO2-ift74 ZDB-PUB-210204-5
- ext2 (exostosin glycosyltransferase 2): (decreased amount) ext2<tw25e/tw25e> ZDB-PUB-220914-11
- fbxo5 (F-box protein 5): (unstratified) fbxo5<x1/x1> ZDB-PUB-130514-1; (has fewer parts of type auditory receptor cell) fbxo5<x1/x1> ZDB-PUB-130514-1
- hmx3a (H6 family homeobox 3a): (fused with posterior macula) hmx3a<su3/su3> ZDB-PUB-201021-11
- slc12a2 (solute carrier family 12 member 2): (morphology) slc12a2<to27d/to27d> ZDB-PUB-090731-6
- stat3 (signal transducer and activator of transcription 3 (acute-phase response factor)): (has fewer parts of type hair cell anterior macula) zf106Tg + MO1-stat3 ZDB-PUB-120807-33
- bbs2 (Bardet-Biedl syndrome 2): (anatomical margin absent) bbs2<sa2952/sa2952> ZDB-PUB-211216-18
- sox10 (SRY-box transcription factor 10): (fused with posterior macula) sox10<t3/t3> ZDB-PUB-090112-20; (mislocalised) sox10<t3/t3> ZDB-PUB-090112-20
- otx1 (orthodenticle homeobox 1): (decreased distance posterior macula) WIK + MO1-otx1 ZDB-PUB-060313-11
- ift88 (intraflagellar transport 88 homolog): (stereocilium bundle splayed) ift88<tz288/tz288> ZDB-PUB-140513-359; (stereocilium bundle bent) ift88<tz288/tz288> ZDB-PUB-140513-359
- mko: (deformed) mko<jj108/jj108> (AB) ZDB-PUB-070629-12
- myo7aa (myosin VIIAa): (stereocilium bundle splayed) myo7aa<ty220/ty220> ZDB-PUB-140513-359; (stereocilium bundle bent) myo7aa<ty220/ty220> ZDB-PUB-140513-359
- sparc (secreted protein, acidic, cysteine-rich (osteonectin)): (position) AB + MO3-sparc ZDB-PUB-080429-7
- kif3b (kinesin family member 3B): (cilium absent) kif3b<jj203/jj203> ZDB-PUB-120207-18
- cep290 (centrosomal protein 290): (anatomical margin absent) cep290<sa1383/sa1383> ZDB-PUB-211216-18
- cdh23 (cadherin related 23): (stereocilium bundle bent) cdh23<tj264/tj264> ZDB-PUB-140513-359; (stereocilium bundle splayed) cdh23<tj264/tj264> ZDB-PUB-140513-359
- tmie (transmembrane inner ear): (hair cell decreased amount) WT + MO1-tmie + MO2-tmie ZDB-PUB-080324-3
- ush1c (Usher syndrome 1C): (stereocilium bundle bent) ush1c<fh293/fh293> ZDB-PUB-140513-359; (stereocilium bundle splayed) ush1c<fh293/fh293> ZDB-PUB-140513-359

Further genes annotated to more specific terms (18):
- mir18a (microRNA 18a)
- atp2b1a (ATPase plasma membrane Ca2+ transporting 1a)
- clrn2 (clarin 2)
- cdc14aa (cell division cycle 14Aa)
- clrn1 (clarin 1)
- grxcr1a (glutaredoxin and cysteine rich domain containing 1 a)
- mir15a-1 (microRNA 15a-1)
- ush1ga (Usher syndrome 1Ga (autosomal recessive))
- camk2g1 (calcium/calmodulin dependent protein kinase II gamma 1)
- eya1 (EYA transcriptional coactivator and phosphatase 1)
- ap1b1 (adaptor related protein complex 1 subunit beta 1)
- cdh2 (cadherin 2, type 1, N-cadherin (neuronal))
- kif3a (kinesin family member 3A)
- eya4 (EYA transcriptional coactivator and phosphatase 4)
- ak2 (adenylate kinase 2)
- mib1 (MIB E3 ubiquitin protein ligase 1)
- unm_ty85e
- ift54 (intraflagellar transport 54)
